Organism: Homo sapiens
Source: Harmonizome dataset NURSA Protein-Protein Interactions
Set type: interacting protein
Association: protein-protein associations by co-occurrence of proteins in complexes recovered using IP-MS
Measurement: protein complex by immuno-precipitation followed by mass spectrometry

Genes (1):
- DPYSL2 (dihydropyrimidinase like 2)

Gene list: CRMP1
collapsin response mediator protein 1. This gene encodes a member of a family of cytosolic phosphoproteins expressed exclusively in the nervous system. The encoded protein is thought to be a part of the semaphorin signal transduction pathway implicated in semaphorin-induced growth cone collapse during neural development. Alternative splicing results in multiple transcript variants. [provided by RefSeq, Jul 2008] (NCBI Entrez Gene Database, 1400)
Link: http://www.ncbi.nlm.nih.gov/gene/1400
